# histone methylation

Organism: Homo sapiens
Source: Harmonizome dataset GO Biological Process Annotations 2015
Set type: biological process

The modification of histones by addition of methyl groups. (Gene Ontology, GO_0016571)

Genes (74):
PRDM6, OGT, SETMAR, SETDB1, KMT2B, SETD2, RBBP5, DPY30, PRDM14, ASH1L, MEN1, KMT5A, BAZ2A, ARID4B, SETD7, SETD1A, EHMT1, CTCFL, CHD5, KMT2A, WDR5, DNAAF10, PRMT6, PRDM2, SMYD1,
SUV39H1, EED, COPRS, ASH2L, SATB1, PRDM8, NSD1, KMT2C, SKIC8, EZH2, SMYD2, WDR82, PRDM5, SMYD3, EZH1, NSD3, DOT1L, NSD2, TET2, PRDM7, MECP2, KDM6A, ARID4A, KMT5C, PRDM9,
SETDB2, CXXC1, PRMT5, PRMT7, RTF1, KDM3A, SUZ12, TET3, SETD1B, ZNF335, KMT2D, KMT2E, CTR9, SETD3, PRMT3, KMT5B, PRMT1, FBL, SUV39H2, EHMT2, PRMT8, CARM1, PAXIP1, PRMT2

Link: http://amigo.geneontology.org/amigo/term/GO:0016571
